Organism: Homo sapiens
Source: Human Protein Atlas

Genes (230):
ABL1, AFDN, AFF1, AFF4, AGR2, AKAP13, AKIP1, AKT1, AKT2, ALK, ARAF, ARHGAP26, ARHGEF12, ARHGEF5, ASPSCR1, AURKA, AXL, BCAS3, BCAS4, BCL2, BCL3, BCL6, BCL9, BCR, BMI1,
BRAF, BRCC3, BRI3BP, BTG1, CARS1, CBFB, CBL, CCDC6, CCN4, CCND1, CCNL1, CDT1, CMC4, CREB3L2, CRK, CSF1R, CSNK2A3, DCUN1D1, DDIT3, DDX6, DEK, DOCK4, EGFR, ELAC2, ELF4,
ELL, ENTPD5, EPS15, ERG, ETS1, ETS2, ETV1, ETV6, EVI2A, EVI2B, EWSR1, FCGR2B, FER, FES, FGF3, FGF4, FGF5, FGF6, FGFR2, FGR, FLI1, FLT3, FOS, FOXO1, FOXO3,
FOXO4, FRAT1, FSTL3, FUS, FYN, GAS7, GFI1B, GLI1, GMPS, GNAS, HCK, HLF, HMGA2, HOPX, HOXA9, HRAS, IL2, JAK2, JAZF1, JUN, KAT6A, KDSR, KIT, KMT2A, KRAS,
LCK, LETMD1, LHX4, LMO1, LMO2, LYL1, LYN, MAF, MAFB, MAP3K8, MAS1, MCF2, MCF2L, MDM2, MECOM, MERTK, MET, MLLT1, MLLT10, MLLT11, MLLT3, MLLT6, MOS, MRTFA, MTCP1,
MXI1, MYB, MYC, MYCN, MYEOV, MYH11, NCKIPSD, NCOA1, NCOA4, NET1, NFKB2, NPM1, NR4A3, NRAS, NSD1, NSD2, NSD3, NTRK1, NUP214, OLIG2, PATZ1, PAX3, PAX5, PAX7, PBX1,
PCM1, PDGFB, PDGFD, PDGFRA, PDGFRB, PHB1, PICALM, PIK3CA, PIM1, PIM2, PIM3, PLAG1, PML, POU2AF1, PRCC, PRKCA, PRKCI, PTTG1, PTTG2, RAB8A, RAF1, RARA, RARB, RBM15, REL,
RET, RHOA, RNF213, ROS1, RRAS2, RUNX1, RUNX1T1, SACK1A, SACK1B, SACK1D, SEC31A, SET, SH3GL1, SKI, SPECC1, SPI1, SRC, SS18, SSX1, SSX2, SSX2B, STIL, STYK1, SUZ12, TAF15,
TAL1, TAL2, TBC1D3, TCF3, TCL1A, TCL1B, TCTA, TFE3, TFG, TFPT, TLX1, TNFRSF17, TOP1, TPM3, TPR, TRIM27, TRIM37, USP4, USP6, VAV1, WDR11, WNT1, WNT3, WWTR1, YAP1,
YES1, ZBTB16, ZFYVE19, ZNF320, ZNF521

Gene class: Proto-oncogene
